alopecia, neurologic defects, and endocrinopathy syndrome
Mus musculus, Alliance of Genome Resources disease annotations

A syndrome characterized by alopecia, neurologic defects, and endocrinopathy that has material basis in homozygous or compound heterozygous mutation in the RBM28 gene on chromosome 7q32.1.

Identifier: DOID:0112244
Synonyms: alopecia-progressive neurological defect-endocrinopathy syndrome; ANES; ANE syndrome; RBM28-related condition
Parent terms: is a autosomal recessive disease; is a intellectual disability; is a syndrome; is a endocrine system disease; is a alopecia
Evidence codes: IEA electronic annotation

Associated genes (1):
- Rbm28 (RNA binding motif protein 28): implicated via orthology, IEA based on RBM28 (Hsa), rbm-28 (Cel)
